Organism: Homo sapiens
Source: ChEA3, ARCHS4 co-expression library
Content: the 300 genes whose expression follows the factor's most closely across public RNA-seq samples

Co-expressed genes (300):
SCG5, SLC30A8, CHGB, CPE, SCGN, GCG, TTR, TM4SF4, SCG2, NEUROD1, PCSK2, ERO1B, SCG3, PEMT, PTPRN, ISL1, QPCT, RFX6, RIN2, PLCXD3, UCN3, DNAJC12, SSR4, AKAIN1, NAA20,
RAB3B, G6PC2, PAM, ENPP2, FXYD2, ELAPOR1, ABCC8, PARM1, CYSTM1, MYO3A, KCNMB2, PFKFB2, INS, KCNK16, HEPACAM2, PAPSS2, GAD2, TMED4, TSPYL1, ARFGEF3, CACNB2, TUSC3, BEX1, TMEM176B, PCSK1,
NKX2-2, RRAGD, ZDHHC2, PDX1, WNT4, PPY, SYNGR4, FAP, MOB1B, PALS2, PTEN, CASR, SLC7A8, CD99, FAM174B, GPX3, SAR1B, HMGCLL1, CXXC4, SLC7A2, ELL2, SLC38A4, KCNA5, SEC22B, PTPRN2,
TTC8, CFC1B, MEIS2, SCGB2A1, ARX, FFAR1, PDK4, MTMR7, GC, DACH1, FAM76A, NOL4, SLC7A14, HADH, TMOD1, TPD52, THAP5, CADPS, GNAS, PAK3, FXYD6-FXYD2, EFNA5, ADCYAP1, IAPP, SEC11C,
ST18, RGS4, SYT14, RPH3AL, TMEM59, SAMD5, TMEM236, CNTN4, PLCE1, DZIP3, PCSK1N, ETNK1, PPY2P, SSTR3, GLI3, MBOAT4, CFC1, ENPP5, ST8SIA3, ABCA5, SPAG16, CEP126, KCNK3, MRLN, AMER3,
GCH1, EGFEM1P, SHISAL2B, TMEM61, LRP11, PLAGL1, PPP1R9A, LCLAT1, BEX2, REEP3, CDC42BPA, ELP4, RIIAD1, PCDH17, PER2, LIN7C, A1CF, GIPR, SPCS1, TENT5A, NR0B1, GPR119, RNASEK, RIMBP2, ZKSCAN1,
ARL1, MAFA, FAM167A, RGPD5, ERLN, SIM1, SYNJ2BP, ZNF662, PRXL2C, SLC16A12, C2CD4A, CSNK1A1, SERTAD4BP, GNG4, BMP5, TBC1D24, CNTN1, MCOLN3, RGS9, KIAA0319, TLK1, GCK, GCNT4, WDR1, CBX6,
ICA1L, SKIDA1, KL, MAP3K15, TOM1L1, SYT7, CHST9, SERTM1, GSTO2, KCNJ6, USP2, TMEM33, NKX6-1, LOXL4, VWA5B2, DNAJC3, MYEF2, EGR4, TVP23B, UNC80, DAAM1, SSR1, FSTL5, SSX2IP, PPP1CB,
TMEM14A, TTC39A, TSPAN2, CYP4V2, EGR1, INSM1, GRIA3, SSTR2, PHKG1, SGCE, SMIM22, IMMP1L, FNIP1, RIMS2, EDARADD, SLC36A4, HSD17B14, ARHGAP1, CBR4, TRIQK, C2CD4B, ZNF483, TOX3, GOLM2, NEURL1,
SLX4IP, BEX4, EDN3, USH1C, GLS, CNNM1, LMO1, MAN1A1, SLC41A2, MARVELD2, KLHL42, FOXG1, ASXL3, ROBO2, RIPPLY2, ACVR1C, GAS2, SEZ6L, WFS1, RSPH14, TTC3, TMEM17, MSN, ATP6V1D, TUNAR,
NBEA, PIGP, DPP6, CPNE3, MARCHF6, DYNLT3, TMEM196, ENTPD3, CMTM8, SLC35G2, EYA3, CPNE8, KCNC4, TP53BP1, SLC2A13, ARL3, TCEAL1, DEUP1, UNC79, PFN1, ANO5, COX17, YIPF6, CACNA1D, TNRC6B,
FNDC3A, TMEM176A, RGS17, SH3GL2, RGPD6, ISY1-RAB43, PFN2, SGCB, FICD, SNRPN, WSCD2, RPL29, PRELID3B, TMEM209, CDON, MAPK10, NUPR2, INS-IGF2, EXOSC6, FAM171B, PDS5B, KCNB2, NBDY, PRXL2A, FLII

Transcription factor: PAX6 (paired box 6)
